Organism: Mus musculus
Source: miEAA, miRWalk GO mature

microRNAs (16):
mmu-mir-10a, mmu-miR-10a-5p, mmu-miR-124-3p, mmu-miR-133a-3p, mmu-miR-135b-5p, mmu-miR-140-5p, mmu-miR-146a-5p, mmu-miR-149-5p, mmu-miR-181a-5p, mmu-miR-1a-3p, mmu-miR-206-3p, mmu-miR-29b-3p, mmu-miR-324-3p, mmu-miR-362-5p, mmu-miR-7b-5p, mmu-miR-9-5p

microRNA set: GO0070555 response to interleukin 1
